nuclear lumen (GO:0031981)
Homo sapiens, miEAA, GO Annotations indirect mature

microRNAs (50):
hsa-let-7b-5p, hsa-miR-1-3p, hsa-miR-1247-3p, hsa-miR-148b-3p, hsa-miR-155-5p, hsa-miR-15b-5p, hsa-miR-16-5p, hsa-miR-1827, hsa-miR-1910-3p, hsa-miR-193b-3p, hsa-miR-195-5p, hsa-miR-21-5p, hsa-miR-24-3p, hsa-miR-2467-3p, hsa-miR-25-3p, hsa-miR-26b-5p, hsa-miR-3160-3p, hsa-miR-32-5p, hsa-miR-34a-5p, hsa-miR-3612, hsa-miR-363-3p, hsa-miR-367-3p, hsa-miR-376a-5p, hsa-miR-377-5p, hsa-miR-423-3p,
hsa-miR-4257, hsa-miR-4325, hsa-miR-4487, hsa-miR-455-3p, hsa-miR-484, hsa-miR-485-5p, hsa-miR-508-5p, hsa-miR-5186, hsa-miR-543, hsa-miR-558, hsa-miR-6086, hsa-miR-6499-3p, hsa-miR-650, hsa-miR-6511a-5p, hsa-miR-6512-3p, hsa-miR-6516-5p, hsa-miR-6720-5p, hsa-miR-6849-3p, hsa-miR-7108-3p, hsa-miR-766-3p, hsa-miR-7703, hsa-miR-9-5p, hsa-miR-92a-3p, hsa-miR-92b-3p, hsa-miR-98-5p
